Organism: Xenopus laevis
Source: Gene Ontology annotations
Aspect: biological process
Evidence codes: ISA sequence alignment

Genes annotated directly (1):
- fgf9.S (fibroblast growth factor 9 S homeolog): acts upstream of or within, ISA PMID:16219985

GO term: substantia nigra development
The progression of the substantia nigra over time from its initial formation until its mature state. The substantia nigra is the layer of gray substance that separates the posterior parts of the cerebral peduncles (tegmentum mesencephali) from the anterior parts; it normally includes a posterior compact part with many pigmented cells (pars compacta) and an anterior reticular part whose cells contain little pigment (pars reticularis).
Identifier: GO:0021762
Parent terms: is a neural nucleus development; part of midbrain development
